# cardiac muscle cell

Organism: Danio rerio
Source: FishEnrichr library Phenotype GeneRIF Predicted zscore
Set type: genes predicted for the term from their co-expression with genes already linked to it

Genes (72):
sae1, gli2a, pard6gb, sec31a, gspt1l, rock2a, etv4, ajuba, tcf3a, fbn3, fgf3, greb1, smo, net1, sulf1, heatr1, flncb, elavl1a, ybx1, gata6, lama1, notch1b, fzd7a, plod1a, ctnna1,
vclb, dld, rbmx, akt2, hmcn2, dvl2, pdgfra, igf2bp1, gpc4, fzd7b, cd2ap, krt8, col18a1a, cers2b, notch3, itga5, tfap2c, fgfr1a, ror2, ephb4a, plxnb2a.1, lfng, alcamb, wls, amotl2a,
ryk, frem1b, vangl2, wnt5b, ephb4b, cav1, panx1a, trpv4, jam3b, cyp26a1, cemip2, arf1, cdh2, id1, lamb1a, mmp15b, ism1, smarca4a, gli2b, fbl, ptch2, yap1
